# Snhg11

Organism: Mus musculus
Source: miEAA, miRTarBase mature

microRNAs (21):
mmu-miR-425-5p, mmu-miR-546, mmu-miR-24-3p, mmu-miR-1264-3p, mmu-miR-466i-3p, mmu-miR-466l-3p, mmu-miR-340-5p, mmu-miR-122-5p, mmu-miR-190a-5p, mmu-miR-7b-5p, mmu-miR-149-5p, mmu-miR-3082-5p, mmu-miR-3092-3p, mmu-miR-324-3p, mmu-miR-3089-5p, mmu-miR-3074-2-3p, mmu-miR-3106-5p, mmu-miR-493-3p, mmu-miR-758-3p, mmu-miR-26a-5p, mmu-miR-5101
